Organism: Homo sapiens
Source: ChEA3 tissue library, heart
Content: genes co-expressed with the factor in samples of this tissue

Co-expressed genes (300):
AGAP1, DFFA, ST13, ZNF71, CSNK1A1, MCM3AP, CSNK2A1, PCGF3, PDP2, EDRF1, FOXK2, USP6NL, ING5, ACBD6, RSRC1, MED6, FAM149B1, EIF4E2, ZBTB35, YAP1, ZNF275, PTPN9, MFSD11, ODF2, ACBD3,
FAM13A, THUMPD3, MON1B, NAF1, RPL7L1, ZNF786, FAM216A, NBPF15, TIAL1, USP10, GEMIN6, STIM2, MCPH1, RNF2, USP3, ZNRF1, IRF2BP2, SETMAR, DTWD1, CDC40, RAMAC, MNT, CFAP44, CARHSP1, PRKRA,
NUMA1, RAD50, ZBTB1, BCR, DET1, SPTY2D1, CREB1, GPATCH2L, WDR70, EBPL, ZFTA, ARRB1, FANCF, METTL6, WARS2, GABPB1, NOL10, HAUS2, DONSON, NUS1, NARS2, NCBP3, ZNF701, ZNF322, ELOA,
ACVR2A, CRAMP1, DDX19B, CFAP20, SURF6, NBPF11, COG8, CCDC127, MORC2, BET1, LRRC37B, SIAH2, SLC25A24, ZSCAN32, FAM168A, ATXN7L3B, ANKFY1, KNOP1, UBE2Q2, ZNF232, CDK2, RAB11FIP2, NSUN3, SUZ12, IWS1,
MTA1, TMEM260, LONP2, C2orf69, WWOX, DYRK2, LMBR1, ZNF22, ABRAXAS1, FBXO25, HSPA14, UBE2L3, NSD3, STX6, ZNF529, SIAH1, TIMM9, RPL13, CLUHP3, TAF12, DMAC2L, ARMH4, BANP, CENPBD2P, MRPS31,
STX17, ZNF433, AGGF1, SLC37A4, BMS1, CYB5B, EPC1, HEATR3, ANGEL1, UBOX5, DDX19A, ARMC5, HSD17B11, CA5B, WDR89, CHTOP, SHLD2, ZKSCAN7, TMEM167A, IST1, IK, IGBP1, DPH3, ROCK1, RAD52,
DIS3L2, FAM53C, EIF2B2, TMF1, NANP, THAP9, L3MBTL1, FKBP4, CUL5, ZNF629, MOSMO, IMP3, ALG14, CCDC157, ST3GAL2, MAP9, SUZ12P1, SPATA17, IFT38, ZCCHC7, APOBEC3F, BCDIN3D, HAUS4, ZSCAN5A, ZNF154,
CIBAR1, AP000347.2, ZNF549, KAZN, PDPK1, ZNF526, LSM11, ZNF133, PAQR7, KRABD5, WASHC2C, SHQ1, PRDM4, PANK1, ARMCX4, NUP37, LLPH, CRISPLD1, MED28, SORD, MRGBP, RBM4B, KPNA6, CUL9, BTG1,
ASCC1, MAPKBP1, ITFG2, GANC, ZNF790, RP11-382A20.3, MED4, ZDHHC4, DHX57, CCT6A3P, LRRC37BP1, TTC4, GPN1, MEAK7, C21orf91, VPS51, PCTP, LRRC37A17P, RAB42, HNRNPU, CHST12, MSL1, GET1, ZNF548, UNC119B,
ZNF140, TBC1D24, IFT70A, POLR1E, NBPF12, ZNF876P, FBXW11, AASDHPPT, GFER, MDC1, NSFL1C, TPCN2, C12orf60, API5, CSNK1G1, TSC22D2, BPHL, MTERF1, SLC38A9, ATP6AP1L, ZNRF2, SLC35A3, COX7A2L, WDR77, NOP14,
CHKA, ZNF385C, RPP38, PHKG2, JRK, ZNF197, ARSD, TMEM18, PABPC4, SLC13A4, PPFIA1, GNG2, SLC25A15, PA2G4, NEIL1, METTL15, TMC7, CCDC32, WRN, ZNF211, EFR3B, SMIM15, ZNF256, NMNAT1, ZNF75D,
MITD1, RP11-1023L17.1, ZNF273, ZDHHC20, TECPR2, CNOT10, DFFB, WNT3, RP11-33B1.1, KAT6B, EXD2, XKR4, INTS3, GTF3C2, PPIE, GUSB, ZNF845, RFX5, TMEM42, ABCC6, OSGEPL1, MDM2, SCAND2P, FRG1HP, EMG1

Transcription factor: YY1 (YY1 transcription factor)
